# phosphatidylcholine phospholipase C activity

Organism: Gallus gallus
Source: Gene Ontology annotations
Aspect: molecular function
Evidence codes: IEA electronic annotation; ISS sequence or structural similarity

Catalysis of the reaction: a 1,2-diacyl-sn-glycero-3-phosphocholine + H2O = a 1,2-diacyl-sn-glycerol + H+ + phosphocholine.

Genes annotated directly (3):
- SGMS1 (sphingomyelin synthase 1): enables, ISS
- PHOSPHO1 (phosphoethanolamine/phosphocholine phosphatase): enables, ISS
- SMPD1 (sphingomyelin phosphodiesterase 1): enables, IEA

Identifier: GO:0034480
Synonyms: phosphatidylcholine phospholipase C-type activity; phospholipase C, acting on phosphatidylcholine
Parent terms: is a C-type glycerophospholipase activity
